parallel fiber to Purkinje cell synapse
Rattus norvegicus, Gene Ontology annotations

An excitatory synapse formed by the parallel fibers of granule cells synapsing onto the dendrites of Purkinje cells.

Identifier: GO:0098688
Parent terms: is a excitatory synapse
Aspect: cellular component
Evidence codes: IDA direct assay; IEA electronic annotation; ISO sequence orthology; ISS sequence or structural similarity

Genes annotated directly (27):
- Atp2b2 (ATPase plasma membrane Ca2+ transporting 2): is active in, IDA PMID:17183553 | located in, IEA
- Atp2b3 (ATPase plasma membrane Ca2+ transporting 3): is active in, IDA PMID:17183553 | located in, IDA PMID:17183553; IEA
- Calb2 (calbindin 2): is active in, ISS; ISO
- Cbln1 (cerebellin 1 precursor): is active in, IEA; ISO
- Cbln3 (cerebellin 3 precursor): is active in, IEA; ISO
- Epb41l1 (erythrocyte membrane protein band 4.1-like 1): is active in, IDA PMID:17335044
- Gnao1 (G protein subunit alpha o1): is active in, IDA PMID:12837624; ISO | located in, IEA
- Gnb2 (G protein subunit beta 2): is active in, IDA PMID:12837624
- Gng7 (G protein subunit gamma 7): is active in, IDA PMID:12837624
- Gpm6a (glycoprotein m6a): is active in, IDA PMID:10447243
- Grid2 (glutamate ionotropic receptor delta type subunit 2): is active in, IDA PMID:8987804; IEA; ISO | located in, IEA
- Grin1 (glutamate ionotropic receptor NMDA type subunit 1): is active in, IDA PMID:19666514
- Grin2a (glutamate ionotropic receptor NMDA type subunit 2A): is active in, IDA PMID:19666514
- Grin2b (glutamate ionotropic receptor NMDA type subunit 2B): is active in, IDA PMID:19666514
- Kcnj3 (potassium inwardly-rectifying channel, subfamily J, member 3): is active in, IEA; ISO
- P2rx2 (purinergic receptor P2X 2): is active in, IDA PMID:11160443
- P2rx4 (purinergic receptor P2X 4): is active in, IDA PMID:11160443
- P2rx6 (purinergic receptor P2X 6): is active in, IDA PMID:11160443
- Pclo (piccolo (presynaptic cytomatrix protein)): is active in, IDA PMID:21712437
- Pfn1 (profilin 1): is active in, IDA PMID:15654839
- Picalm (phosphatidylinositol binding clathrin assembly protein): is active in, IDA PMID:15558718
- Scn8a (sodium voltage-gated channel alpha subunit 8): is active in, IDA PMID:10779552
- Slc16a7 (solute carrier family 16 member 7): is active in, IDA PMID:15749979
- Slc1a6 (solute carrier family 1 member 6): is active in, IDA PMID:9570792
- Slc6a9 (solute carrier family 6 member 9): is active in, IDA PMID:15749988
- Snap91 (synaptosome associated protein 91): is active in, IDA PMID:15558718
- Synj1 (synaptojanin 1): is active in, IDA PMID:7982917

Genes annotated directly: is active in, ISO (16):
- Unc13c (unc-13 homolog C)
- Stxbp1 (syntaxin binding protein 1)
- Gria3 (glutamate ionotropic receptor AMPA type subunit 3)
- Susd4 (sushi domain containing 4)
- Kcnj6 (potassium inwardly-rectifying channel, subfamily J, member 6)
- Mgll (monoglyceride lipase)
- Ctnna2 (catenin alpha 2)
- Tmem240 (transmembrane protein 240)
- Kcnj9 (potassium inwardly-rectifying channel, subfamily J, member 9)
- Cntn6 (contactin 6)
- Cadm3 (cell adhesion molecule 3)
- Grm4 (glutamate metabotropic receptor 4)
- Kcnh1 (potassium voltage-gated channel subfamily H member 1)
- Cadps2 (calcium dependent secretion activator 2)
- Gnb5 (G protein subunit beta 5)
- Grid2ip (Grid2 interacting protein)
